Organism: Drosophila melanogaster
Source: FlyBase phenotype annotations (phenotypic class, or the anatomical structure affected)

Genes whose perturbation gives this phenotype (1):
- en (engrailed): en<54> PMID:17126316

Phenotype: lateral tract
Lateral most of the tracts forming the longitudinal connectives of the ventral nerve cord. It is first observed in late stage 16 embryos (Nassif et al., 1998).
Identifier: FBbt:00001647
Parent terms: is a thoracic-abdominal pioneer tract
